# TG(20:0/22:6(4Z,7Z,10Z,13Z,16Z,19Z)/22:1(13Z))

Organism: Homo sapiens
Source: Harmonizome dataset HMDB Metabolites of Enzymes
Set type: metabolite
Association: protein-metabolite associations by manual literature curation
Measurement: association by literature curation

Genes (34):
APOB, DGAT1, APOC3, LIPF, CPT2, APOA5, APOA4, PNLIPRP2, CD36, CETP, CEL, MOGAT1, PNLIPRP1, LIPA, CES1, P4HB, CPT1A, LIPE, PLB1, PNPLA4, MGLL, DGAT2, CPT1B, PNPLA3, APOE,
MOGAT2, LIPC, LIPG, LPL, MTTP, PNLIP, SLC27A1, APOA1, MOGAT3

Link: http://www.hmdb.ca/metabolites/HMDB46214
